Organism: Saccharomyces cerevisiae S288C
Source: Alliance of Genome Resources disease annotations
Evidence codes: IEA electronic annotation; ISS sequence or structural similarity

Associated genes (1):
- HEM14 (oxygen-dependent protoporphyrinogen oxidase): implicated via orthology, IEA based on PPOX (Hsa), Ppox (Mmu) | implicated, ISS based on PPOX (Hsa) PMID:8852667

Disease: variegate porphyria
An autosomal dominant porphyria that is due to a deficiency of protoporphyrinogen oxidase (EC 1.3.3.4) in the LIVER, the seventh enzyme in the 8-enzyme biosynthetic pathway of HEME. Clinical features include both neurological symptoms and cutaneous lesions. Patients excrete increased levels of porphyrin precursors, COPROPORPHYRINS and protoporphyrinogen.
Identifier: DOID:4346
Synonyms: homozygous variegate porphyria; porphyria, South African type; porphyria variegata; PPOX deficiency; PPOX-related condition; protocoproporphyria
Parent terms: is a acute porphyria; is a Hepatic Porphyrias
